Organism: Mus musculus
Source: Alliance of Genome Resources disease annotations
Evidence codes: IEA electronic annotation

Associated genes (5):
- Hbb-b1 (hemoglobin, beta adult major chain): implicated via orthology, IEA based on HBB (Hsa)
- Hbb-b2 (hemoglobin, beta adult minor chain): implicated via orthology, IEA based on HBB (Hsa)
- Hbb-bh2 (hemoglobin beta, bh2): implicated via orthology, IEA based on HBB (Hsa)
- Hbb-bs (hemoglobin, beta adult s chain): implicated via orthology, IEA based on HBB (Hsa)
- Hbb-bt (hemoglobin, beta adult t chain): implicated via orthology, IEA based on HBB (Hsa)

Further genes annotated to more specific terms (43):
Abcb1a, Abcb1b, Anxa1, Anxa2, Ccl12, Ccl4, Ccl7, Cd274, Cdkn1a, Cfb, Cftr, Chia1, Chil3, Chil4, Chil5, Chil6, Clu, Cxcl5, Fas, Gpx3, Il13, Il1b, Il2, Irak4, Lta,
Ltc4s, Mmp9, Muc5b, Nr3c1, Pdgfb, Plau, Plaur, Prdm1, Scgb3a2, Sftpa1, Sftpd, Smarcb1, Sox2, Stat3, Tlr2, Tlr4, Tlr9, Trp53

Disease: paranasal sinus disease
Diseases affecting or involving the PARANASAL SINUSES and generally manifesting as inflammation, abscesses, cysts, or tumors.
Identifier: DOID:1352
Synonyms: disorder of nasal sinus; paranasal sinus diseases
Parent terms: is a nose disease
Child terms with annotated genes: sinusitis (29); Paranasal Sinus Neoplasms (14)
